Organism: Homo sapiens
Source: Enrichr library Rare Diseases AutoRIF ARCHS4 Predictions
Set type: genes associated with a disease
Resource: https://amp.pharm.mssm.edu/geneshot/

Genes (200):
KRT78 SDC1 KRT6B TMPRSS11D LCE1F PLA2G2F CNFN JUP KRT17 SERPINB5 SBSN SPRR2A CARD18 IL37 SLC10A6 TGM3 PLA2G4E NHSL3 ALDH3B2 ADGRF4 IVL LCE3E GJB4 FAT2 TNS4
PKP1 TMEM63B CALML3 RAB25 FAM25A LCE1B ZDHHC5 ABCA12 SACK1G SERPINA12 CRYBG1 FLG DMKN HAL HR NECTIN1 LCE1E ANXA8 GJB5 FERMT1 ITPKC CDSN PERP CRCT1 COL17A1
CDH3 SH3RF2 CASP14 CTC-518B2.8 KRT14 LORICRIN DSG1 DEFB4A S100A14 LCE2A CNOT12 ASPRV1 KRT5 TGM1 GJB6 S100A7 RNASE7 NCCRP1 KPRP AHNAK2 LY6D FLG2 SFN LCE6A PKP3
CRYBG2 A2ML1 KPLCE RNF39 ALS2CL PPARD SACK1H SPRR2D PGLYRP4 SERINC2 BPIFC GJB3 SPINK5 KRT2 DSC2 SCEL LCE1A GJB2 RHCG LCE2D AADACL2 KLK8 RP1-20N18.10 TMEM86A GRHL3
XKRX PGLYRP3 KRT6A FOXN1 LCE3D KRT75 GPR87 PSAPL1 TRIM29 AQP3 DEFB4B GIPC1 ALOXE3 IL20RB POF1B CLTB KLK10 PPL DSG3 SPRR2B KRT10 FGFBP1 ADAM15 ARHGEF5 CLDN1
CLCA2 TMBIM1 NIBAN2 SACK1C CAPNS2 PNLIPRP3 LCE2B SERPINB13 SPRR1A SLURP1 SERPINB7 CAPN1 RDH12 LCE1C CST6 LCE2C LGALS7 KRT1 CALML5 EVPL WFDC5 PLA2G4F SPRR2E DUOXA1 CAST
KCTD11 DSP MICALL1 EHF SNX33 SPRR2F TP63 IFFO2 EPS8L1 SPRR2G SERPINB12 DSC1 ANXA8L1 S100A7A KLK7 MAP3K6 KLK5 SPRR1B LAD1 DSC3 ALOX12B IL36RN KCNK7 MINK1 CERS3
KRT6C C1orf116 CWH43 NDRG1 KRT16 CSTA LYPD3 ZNF750 SULT2B1 WFDC12 KLK13 KLF5 LGALS7B TACSTD2 SDR9C7 IL36G PI3 SERPINB4 SACK1B RXRA KRT77 LY6G6C RARG KRTDAP IRF6

Gene set: Dominant ichthyosis vulgaris
